rapamycin
Homo sapiens, DSigDB

Evidence: text mining of abstracts

Genes named with it (194):
- ABCA1: PMID 23658712, 21439267, 21600900, 21779001, 22797386, 24705173
- ACE: PMID 21430336, 19925471, 21095451, 20056361, 20172338, 20446783
- ACKR5: PMID 20972332, 22696604, 21820512, 20980255, 23127588, 24687132
- AKT1S1: PMID 24239769, 24408966, 21886838, 21738781, 20138985, 21592956
- AKT2: PMID 24056770, 20181700, 22402744, 22890326, 23777415, 23942361
- ALB: PMID 20581391, 20832540, 22290989, 21077952, 20061690, 23928372
- ALDH1B1 (aldehyde dehydrogenase 1 family member B1): PMID 23476113, 23663564, 21618477, 21871561, 24434637, 24434637
- APP (amyloid beta precursor protein): PMID 23121022, 23537953, 22344941, 20542014, 20542014, 24440753
- ASPA (aspartoacylase): PMID 20172351, 23402365, 24806931, 22441014, 23773913, 24116277
- ATG12: PMID 21135575, 21916798, 22252008, 24905824, 24174532, 23380587
- ATG7: PMID 23918799, 23203020, 22954701, 22767262, 24889228, 22119900
- ATIC: PMID 22067655, 24935155, 20957397, 23899558, 19886750, 21282369
- ATM: PMID 22227188, 19955088, 21641396, 21945951, 20053781, 21368826
- ATP6V0A2: PMID 23666574, 22434731, 23145129, 21748792, 21748792, 21216928
- ATP8A2: PMID 20890785, 20862213, 21316758, 21412148, 23265314, 20431351
- AURKB: PMID 23056267, 23369283, 20231296, 22174183, 22161545, 20402792
- AWAT2: PMID 22017667, 23493289, 24629569, 23283491, 21102654, 21102654
- BCL2: PMID 20172351, 20417028, 20431351, 21823021, 24623173, 24935577
- BCL2L1: PMID 19922502, 20492356, 22843690, 24901052, 24086701, 23580240
- BECN1 (beclin 1): PMID 21716292, 21364612, 24889228, 22835386, 21350938, 24329555
- CASP3: PMID 20818164, 22960739, 20622751, 24603048, 23590802, 23391520
- CASP9 (caspase 9): PMID 20704577, 20193259, 23705975, 23705975, 22080480, 24008047
- CD28: PMID 23328844, 20849552, 22497512, 23955661, 25021997, 20307666
- CD34 (CD34 molecule): PMID 23975333, 21440750, 22612275, 23523459, 20715103, 20156674
- CD4: PMID 21270412, 22974789, 20571468, 21627613, 23328844, 23369601
- CD40: PMID 22505805, 22455973, 21472009, 20723405, 22845909, 21540234
- CD40LG: PMID 20849552, 22845909, 21929643, 24027431, 24711569, 22458552
- CD8A: PMID 22974789, 21342450, 20571468, 22826320, 20304195, 21996189
- CDH2: PMID 21964532, 24942546, 22960739, 22579465, 23147251, 21904824
- CDKN2A: PMID 20445122, 24525739, 21040901, 20197466, 23187803, 24936148
- CDT1: PMID 22974789, 20876686, 20220747, 24575309, 21075140, 21075140
- CEBPZ: PMID 23148914, 23972083, 24888752, 24300666, 24300666, 23612979
- COG3: PMID 22171948, 22262166, 22194965, 21270111, 23401075, 23085766
- COX8C: PMID 24497919, 24432019, 22172876, 21304902, 22071989, 22662254
- CRTC1 (CREB regulated transcription coactivator 1): PMID 22863314, 22496512, 20383061, 21447003, 22747505, 24463365
- CRTC2: PMID 20075071, 22496512, 21447003, 23361379, 24360963, 21428914
- CSF2: PMID 24813621, 22490538, 22490538, 20808290, 22047959, 20805416
- CSF3: PMID 22174806, 22710143, 21712851, 21712851, 21114628, 21295008
- CXCL12: PMID 21931802, 22845908, 23561805, 21131428, 24668750, 22234341
- CYCS: PMID 22209856, 19914305, 22521819, 21427056, 24901052, 24530352
- CYP2C8: PMID 21189444, 23884207, 23884207, 21389905, 21389905, 20926775
- CYREN: PMID 22805330, 21214858, 24725019, 23817674, 21802234, 23140536
- DDIT4: PMID 22627671, 22001647, 24615339, 20089925, 20089925, 20089925
- DDR2: PMID 24100276, 24462935, 21304920, 23077067, 22575459, 20639890
- DES: PMID 22322571, 22130128, 20197579, 22109802, 24144807, 21600903
- DHFR: PMID 24144069, 23880314, 23949159, 23725375, 22001647, 23274539
- DIANPH: PMID 23852509, 21823005, 22419691, 23827786, 22496407, 20061690
- EDN1: PMID 24838486, 24838486, 21162920, 21162920, 23283491, 21929645
- EGF: PMID 23636418, 20152809, 21807458, 22770663, 22157018, 24194502
- EGFR: PMID 22954701, 24311731, 23928863, 24445976, 24625442, 20864811
- EIF4A1 (eukaryotic translation initiation factor 4A1): PMID 21428917, 21428917, 23831578, 24274163, 20672877, 24834072
- EIF4EBP1: PMID 20542007, 20717925, 24772063, 24401531, 21415215, 23636065
- ELF3: PMID 21392382, 24935577, 22509478, 21830446, 20737659, 22859719
- EPHB2: PMID 24100276, 20101735, 21394501, 20802152, 20512842, 23395818
- ERBB2: PMID 22767218, 23089982, 21706452, 22084168, 21690228, 21862872
- ESR1: PMID 23339165, 20639890, 22967800, 24866893, 22909970, 21690228
- F3: PMID 19914247, 21756803, 23303869, 20832571, 24294944, 20159602
- F9: PMID 23184930, 23006444, 23704987, 22937032, 20382746, 21592956
- FABP4: PMID 19701799, 23972083, 24888752, 23143994, 24386201, 20803085
- FN1: PMID 20806034, 23907484, 21302298, 23364979, 21358177, 21903885
- FOXO1: PMID 20622751, 25084011, 20392999, 23056530, 21946849, 20705244
- FOXO3: PMID 23602450, 20371605, 23856247, 24375611, 21092744, 20950568
- FOXP3: PMID 22143395, 23946112, 20633262, 20637453, 22505805, 21627613
- GINS1 (GINS complex subunit 1): PMID 20193134, 22157362, 23769048, 22642491, 23239524, 20666435
- GLI2: PMID 20668023, 22729194, 24389203, 24533458, 21167304, 22015781
- HBA1: PMID 23573278, 22490538, 23161184, 22696604, 24246814, 23449430
- HBB (hemoglobin subunit beta): PMID 21911124, 24429408, 19843293, 21693204, 21693289, 24507028
- HERC2: PMID 19998342, 21409566, 23706744, 23989523, 23361299, 20452983
- HIF1A: PMID 22161643, 20492406, 21949366, 24018642, 20156674, 23879172
- HLP: PMID 22240222, 22564264, 23884207, 21349923, 21349923, 21389905
- HMOX1: PMID 22843690, 22843690, 21505948, 22316670, 22316670, 24706893
- HPD (4-hydroxyphenylpyruvate dioxygenase): PMID 23317907, 22366291, 22753597, 22753598, 22753599, 23718897
- HRAS (HRas proto-oncogene, GTPase): PMID 24231729, 23489586, 19966866, 21733819, 23814489, 22902509
- HSPA5: PMID 23272152, 24300666, 24009772, 20593179, 22173835, 24631374
- ICOS: PMID 22300641, 22994804, 22891340, 22156591, 21585650, 24092378
- IDE (insulin degrading enzyme): PMID 21737790, 21228102, 20116405, 20670375, 23826334, 23584478
- IFNA1: PMID 22434140, 21564534, 20068158, 21704160, 21501832, 20080710
- IFNG: PMID 22484590, 20574747, 20149931, 19755159, 20382746, 21658226
- IGF1: PMID 22496622, 22420007, 23585342, 23686362, 23686362, 20485667
- IGF1R: PMID 22973545, 22973545, 21385891, 21774103, 23417626, 24506864
- IGFBP1: PMID 24184801, 20555322, 20555322, 24296829, 20668023, 20727967
- IL10: PMID 20038461, 23056267, 22103959, 22883222, 22174806, 22769982
- IL13: PMID 22883222, 20421479, 22129924, 22021618, 23585342, 23585342
- IL15: PMID 22379028, 22390179, 24973821, 24973821, 24275339, 21732766
- IL2: PMID 22285546, 20637453, 22538855, 23357716, 22366291, 22390179
- IL27 (interleukin 27): PMID 23946112, 21564534, 20149931, 22545118, 24366614, 24366614
- IL2RA: PMID 20436684, 22300641, 22484590, 21564534, 20712076, 24507682
- IL4: PMID 22694937, 24329799, 22484590, 23913957, 23991087, 20421479
- IL6: PMID 22040565, 20007530, 24927123, 20844194, 24667246, 24667246
- INS: PMID 21596137, 22482732, 22538855, 22645656, 21966953, 23452608
- INSR: PMID 21647424, 20849815, 24746805, 23400783, 21190963, 22159149
- IRF6: PMID 22040565, 24239650, 21228274, 24009854, 22450807, 21434881
- IRS2: PMID 21949366, 19951971, 22333157, 20950568, 22044904, 21283589
- IRS4: PMID 20135346, 20594757, 20594757, 23400783, 22890326, 24936056
- JAK2: PMID 21651786, 21777193, 22999860, 21318349, 22777122, 22955920
- JUP: PMID 24282255, 24282255, 20378536, 20080688, 23066439, 19966863
- KDR: PMID 24420861, 23815869, 21363918, 21363918, 20715103, 20715103
- KRT10: PMID 21902836, 20727967, 21944751, 23224887, 23094018, 23094018
- KRT6B (keratin 6B): PMID 23156169, 23344033, 20075061, 22725947, 20686448, 21625823
- KRT8: PMID 23273915, 21430254, 21994950, 21994950, 24737099, 23512499
- LAMP1: PMID 22227194, 21112602, 22302006, 20536383, 20600908, 23363751
- LDHA: PMID 21162920, 21600903, 24440753, 23864738, 24561269, 21126261
- LEP: PMID 21145759, 24655348, 20670375, 21304902, 21857156, 21651786
- MAP1LC3A: PMID 23317907, 21447143, 22647982, 22564420, 20961484, 23402365
- MAP1LC3B: PMID 24454378, 24989291, 23361240, 23633667, 24905824, 23328491
- MAP3K1: PMID 23453973, 20920162, 23532091, 23877261, 20389030, 21508335
- MAPK3: PMID 21392382, 23928863, 22144101, 24100276, 21394501, 24676456
- MAPKAP1: PMID 21428923, 22125063, 22445487, 24078700, 22820188, 21806543
- MCL1 (MCL1 apoptosis regulator, BCL2 family member): PMID 20184961, 21756803, 23273915, 19914305, 19935717, 23611130
- MKNK1: PMID 23831578, 22370634, 23759595, 21406405, 21949767, 22337810
- MMP2: PMID 21597297, 22875246, 19395678, 20038548, 22528580, 22219636
- MMP9: PMID 20725695, 22820188, 22315658, 24725816, 21597297, 21821699
- MMVP1: PMID 22061624, 23706744, 23651256, 22039046, 23935103, 24810045
- MPP2: PMID 22711648, 21874357, 20369473, 24194502, 21063108, 21859708
- MTOR: PMID 19805415, 20528734, 22037516, 22619555, 21725971, 23487762
- MTR: PMID 20304197, 22264993, 20149931, 23748053, 23044764, 24658577
- MYC: PMID 20140209, 22370634, 21911485, 21602434, 23242809, 22402744
- NELFCD: PMID 23426943, 24329799, 22545118, 20350481, 22532520, 22189601
- NFKB1: PMID 19914247, 20116405, 21862237, 20459645, 19959994, 20942926
- NONO: PMID 21138727, 23892265, 22134914, 20651035, 22782589, 23434669
- NPHS1: PMID 20840477, 22828505, 22290989, 21364499, 22696604, 24069045
- NPHS2: PMID 22290989, 21364499, 24069045, 20709738, 24850187, 23897176
- NSG1: PMID 20457898, 22022534, 24296616, 21188109, 21367753, 21825008
- NUP214: PMID 19804585, 21191361, 21344733, 21761129, 21792049, 19663893
- NUP62: PMID 24401531, 24659655, 23222264, 21193837, 22473955, 22457295
- OPTN: PMID 23946112, 21902836, 23577203, 23577203, 19910412, 23272151
- PAK3: PMID 22275758, 20935470, 23974099, 23083206, 20382200, 24205274
- PARP2: PMID 20395440, 24904743, 22209856, 22691173, 21834980, 23591341
- PAX3: PMID 20236585, 24889617, 20144990, 21825008, 21092744, 20145167
- PCNA: PMID 22156222, 21389767, 23253707, 24880990, 23391520, 23706744
- PDK1: PMID 23830390, 25084011, 21906027, 20004186, 21075311, 21079551
- PGP: PMID 22574188, 22509478, 22647622, 20416156, 22408571, 22691173
- PHETA1: PMID 21651786, 21898543, 22052332, 21931823, 22685175, 22777122
- PI3: PMID 21561413, 23880342, 19784551, 20096438, 20298531, 23074850
- PIK3CD: PMID 24708766, 23489586, 24556063, 22422409, 19951971, 20530489
- PLAU: PMID 22132130, 24018049, 20942926, 24194895, 23612979, 24815166
- PNPLA3: PMID 20717728, 21862237, 24518659, 22338143, 24194895, 21454807
- POLD4: PMID 24667246, 21911485, 22001647, 20581846, 23461035, 20213584
- POMC: PMID 22884327, 24386201, 21854372, 22294347, 23897176, 23688533
- POTEF: PMID 20495773, 19840961, 23788301, 22407942, 20935470, 20382746
- PPARG: PMID 20097763, 21447721, 21363918, 22496622, 23269239, 22343319
- PPP2CB: PMID 22061624, 20043226, 24705351, 24810045, 20485667, 22892312
- PRDX2: PMID 22111519, 22507918, 24454378, 24658577, 22575459, 22145042
- PRRT2: PMID 23673367, 21815194, 22973301, 19906497, 24904743, 21806543
- PTEN: PMID 21360661, 22123082, 22302806, 23326514, 20004652, 21482695
- PTK2B: PMID 20075071, 20101735, 23625692, 22057724, 22314813, 20660630
- QRSL1: PMID 23184930, 23223232, 24644271, 23651256, 22985802, 22039046
- RAC1: PMID 24056770, 23759924, 21430067, 20530489, 22407942, 20937815
- RAPGEF5: PMID 20420794, 22282478, 22797101, 24164828, 24721888, 24279707
- RASGRF1: PMID 23884432, 23618858, 23363311, 21135502, 24424027, 21774103
- RHO: PMID 20818164, 24664758, 20847709, 22683466, 24601418, 22115710
- RNASEH2A (ribonuclease H2 subunit A): PMID 20620542, 23010541, 20159602, 20197466, 20197466, 20197466
- ROCK1: PMID 22349508, 24363761, 25039186, 20421479, 22074495, 22062948
- RORC: PMID 20436272, 21428920, 21428923, 21428915, 22173033, 22174183
- ROS1: PMID 22958932, 21854648, 23384600, 21167197, 20980255, 24880016
- RPS6: PMID 23657975, 24557881, 20460585, 21102526, 20144990, 22056317
- RPS6KB1: PMID 23839034, 20542007, 23830390, 22645656, 21115526, 21187064
- RYR1: PMID 24598733, 24598733, 22328519, 22328519, 23305836, 21289178
- SART3: PMID 21788516, 21834980, 25100599, 24165795, 22738676, 22337890
- SCARNA5: PMID 23261661, 24116277, 20737659, 19928864, 22350373, 23110505
- SETD2: PMID 22985252, 24726747, 21521942, 24496328, 22900063, 23761672
- SIRT1: PMID 21826702, 23566837, 24145124, 22561310, 22729928, 22995302
- SLC22A3: PMID 21681844, 23933173, 24296616, 23879996, 20698768, 24598112
- SLC25A20: PMID 23555298, 22364775, 23644661, 23536771, 23016669, 24313960
- SLC7A1: PMID 23562079, 23384600, 22172876, 23134810, 24696147, 24630930
- SOD1: PMID 24025516, 21763036, 22672579, 21193837, 22827270, 24441414
- SREBF1: PMID 20237065, 20193134, 24031053, 23160140, 20876744, 20876744
- SRL: PMID 21095450, 19857941, 21792049, 21967703, 22233522, 20515568
- SST (somatostatin): PMID 23499726, 21883182, 22170729, 21354954, 20389030, 20623346
- STAT1: PMID 20375166, 22450807, 21931823, 20404486, 22399302, 22777122
- STAT3: PMID 19400741, 21862237, 21914363, 20492356, 22287562, 19935717
- STIP1 (stress induced phosphoprotein 1): PMID 21193837, 24441414, 23633667, 23759924, 22543123, 20600908
- STK11: PMID 24218567, 24218567, 20142330, 21930968, 21930968, 21258412
- STK38 (serine/threonine kinase 38): PMID 21785113, 22125078, 20599569, 20734415, 23973485, 20421347
- SYBU: PMID 24420732, 22152810, 23222264, 21959048, 24327986, 23117422
- TACR2: PMID 23928863, 23561805, 21131428, 24668750, 22826565, 22234341
- TAOK1: PMID 25045214, 24587943, 20620542, 23395931, 23932230, 19959994
- TAS2R62P (taste 2 receptor member 62, pseudogene): PMID 20970592, 23443728, 23146455, 22534790, 21647637, 24029080
- TAS2R63P: PMID 23443503, 22496482, 23933173, 21520111, 22672902, 22685175
- TCOF1: PMID 20331443, 22169538, 22902867, 22902867, 20838231, 24296616
- TLK2: PMID 24962700, 22161545, 22125069, 24431075, 22260433, 22947849
- TLR4: PMID 21780151, 24837201, 22015781, 22015781, 22450807, 21931823
- TNF: PMID 20172351, 20717728, 22225835, 20144478, 22482761, 22457295
- TP53: PMID 23344033, 23123616, 23128359, 21364612, 23253707, 22161643
- TRAPPC9: PMID 24559437, 20138593, 21625005, 24019878, 20374510, 24533458
- TSC1: PMID 20498714, 22117507, 22471963, 22125460, 22125460, 23855221
- UBASH3B: PMID 22248270, 23503450, 23482748, 22785114, 24518659, 20399760
- ULK1: PMID 20383061, 24806931, 23602450, 22575510, 20953146, 21460621
- VEGFA: PMID 20401293, 20106729, 20717925, 21380626, 24420861, 20847709
- VEGFD: PMID 24591659, 24159565, 23437092, 21410393, 21410393, 23328755
- VIM: PMID 24623408, 22984591, 22579465, 23716625, 22698676, 25071375
- VIPR1 (vasoactive intestinal peptide receptor 1): PMID 20642692, 20075061, 22725947, 21085109, 20404486, 21625823
- YWHAG: PMID 24096474, 20590665, 20412061, 20138985, 22467351, 22785534
- ZMPSTE24: PMID 22354768, 22170152, 24155329, 21715679, 21715679, 22837537
